Organism: Homo sapiens
Source: miEAA, NPInter precursor

microRNAs (7):
hsa-mir-6838 hsa-mir-122 hsa-mir-137 hsa-mir-32 hsa-mir-196a-2 hsa-mir-206 hsa-mir-24-1

microRNA set: UCK2
